# Corpus_allatum

Organism: Homo sapiens
Source: Enrichr library Jensen TISSUES
Set type: genes or proteins expressed in a tissue or cell type
Resource: http://tissues.jensenlab.org/

Genes (14):
ASB2, ASB3, ASL, CCL13, CCL15-CCL14, CLCA2, CLCA4, GOT1, KLHL27, LGALS4, MVK, NPS, PROCR, TMEM38A
